visceral serous pericardium development (GO:0061032)
Homo sapiens, miEAA, GO Annotations indirect mature

microRNAs (70):
- hsa-miR-1236-3p
- hsa-miR-1266-3p
- hsa-miR-1285-3p
- hsa-miR-1292-3p
- hsa-miR-155-3p
- hsa-miR-15a-5p
- hsa-miR-16-5p
- hsa-miR-181a-2-3p
- hsa-miR-1827
- hsa-miR-192-5p
- hsa-miR-193a-5p
- hsa-miR-196a-3p
- hsa-miR-212-3p
- hsa-miR-215-5p
- hsa-miR-2276-5p
- hsa-miR-302b-5p
- hsa-miR-302d-5p
- hsa-miR-3156-3p
- hsa-miR-3187-5p
- hsa-miR-340-3p
- hsa-miR-3613-3p
- hsa-miR-3685
- hsa-miR-371a-5p
- hsa-miR-371b-5p
- hsa-miR-372-5p
- hsa-miR-373-5p
- hsa-miR-3929
- hsa-miR-4252
- hsa-miR-4301
- hsa-miR-4445-3p
- hsa-miR-4478
- hsa-miR-4637
- hsa-miR-4649-3p
- hsa-miR-4722-5p
- hsa-miR-4755-3p
- hsa-miR-4793-3p
- hsa-miR-485-5p
- hsa-miR-498-5p
- hsa-miR-5003-5p
- hsa-miR-5006-5p
- hsa-miR-500b-3p
- hsa-miR-508-5p
- hsa-miR-5189-5p
- hsa-miR-532-3p
- hsa-miR-548al
- hsa-miR-612
- hsa-miR-616-5p
- hsa-miR-642a-5p
- hsa-miR-6512-3p
- hsa-miR-661
- hsa-miR-665
- hsa-miR-6720-5p
- hsa-miR-6777-3p
- hsa-miR-6808-5p
- hsa-miR-6827-3p
- hsa-miR-6849-3p
- hsa-miR-6860
- hsa-miR-6884-5p
- hsa-miR-6892-3p
- hsa-miR-6893-5p
- hsa-miR-7152-5p
- hsa-miR-7159-3p
- hsa-miR-7160-5p
- hsa-miR-766-3p
- hsa-miR-7703
- hsa-miR-8485
- hsa-miR-877-3p
- hsa-miR-891b
- hsa-miR-939-3p
- hsa-miR-940
